mitochondria-nucleus signaling pathway
Arabidopsis thaliana, Gene Ontology annotations

The series of molecular signals that forms a pathway of communication from the mitochondria to the nucleus and initiates cellular changes in response to changes in mitochondrial function.

Identifier: GO:0031930
Synonyms: mitochondria-nucleus signal transduction; mitochondrial signaling pathway; mitochondrial signalling pathway; retrograde response
Parent terms: is a intracellular signal transduction
Aspect: biological process
Evidence codes: IBA biological aspect of ancestor; IDA direct assay; IEP expression pattern; IGI genetic interaction; IMP mutant phenotype

Genes annotated directly (12):
- ABI3 (AP2/B3-like transcriptional factor family protein): acts upstream of or within, IDA PMID:19482916
- ABI4 (Integrase-type DNA-binding superfamily protein): acts upstream of or within, IMP PMID:17395793; IDA PMID:19482916
- AOX1A (alternative oxidase 1A): acts upstream of or within, IEP PMID:19482916
- AT1G17630 (Pentatricopeptide repeat (PPR-like) superfamily protein): acts upstream of or within, IGI with NAC017 PMID:27543091 | involved in, IBA
- AT1G32415 (pentatricopeptide (PPR) repeat-containing protein): acts upstream of or within, IGI with NAC017 PMID:27543091 | involved in, IBA
- AT5G13610 (sporulation RMD1-like protein, putative (DUF155)): acts upstream of or within, IMP PMID:26163700
- AT5G44570 (uncharacterized protein): acts upstream of or within, IGI with NAC017 PMID:27543091
- FBA6 (Aldolase superfamily protein): involved in, IDA PMID:23316205
- GUN1 (s uncoupled 1): acts upstream of or within, IMP PMID:17395793 | involved in, IBA
- MYB29 (myb domain protein 29): acts upstream of or within, IEP PMID:28167700; IMP PMID:28167700
- NAC017 (NAC domain containing protein 17): acts upstream of or within, IMP PMID:30872424
- NAC13 (NAC domain protein 13): involved in, IDA PMID:24045019
